Organism: Homo sapiens
Source: Enrichr library Orphanet Augmented 2021
Set type: genes associated with a disease
Resource: http://www.orphadata.org/

Genes (102):
ITSN1 NEK1 NF1 MAP4K5 MIB1 TMEM232 ARHGAP5 MATR3 DOCK7 FER AFF4 ROCK2 TMEM67 TTLL7 HACE1 DIXDC1 EEA1 GOLGA4 PLEKHA5 IFT38 PREPL KTN1 ABI2 CCP110 WDR19
GIGYF2 ANKRD17 SKIC3 CEP112 KIF3A DST EIF4G3 TMTC3 CHD9 DZIP3 TTC3 RANBP2 HECTD1 DLG1 CEP126 BBX LCA5 EHBP1 KIF5B ALMS1 PIK3C2A CCDC171 SLC30A9 TOGARAM1 MYO9A
ZNF638 TP53BP1 PGAP1 ZZZ3 CEP290 USP46 RUFY2 TAOK1 BDP1 ANKRD26 RAD50 CPLANE1 ENAH RASSF8 RPGRIP1L GOLGB1 IFT80 AHI1 HECTD2 IFT81 MAP1B LRRC49 NBEA CC2D2A SPATA7
MIGA1 NPHP1 CLOCK STXBP4 ZMYM4 ERC1 TRIP11 DYNC2I1 ZFYVE9 MAN1A2 UBE3A ATRX QSER1 ZC3H14 DNAJC10 PTPN11 MAGI3 DYNC2LI1 IFT54 KATNAL1 CSPP1 PCM1 ARHGEF12 RSF1 MRTFB
PCNX4 DYNC2H1

Set: Short rib-polydactyly syndrome, Majewski type ORPHA:93269
